Organism: Homo sapiens
Source: ENCORI (starBase), predicted sites supported by Argonaute CLIP-seq

Targets (323):
AASDHPPT, ABHD10, ABHD17B, ABL2, AC005324.3, ACAD11, ACSL4, ACTL6A, ADAR, ADAT2, ADGRA3, ADNP, AGGF1, AIRIM, AK4, AL365205.1, ALDH5A1, ALPK3, AMER1, AMFR, ANKIB1, ARFGEF2, ARFGEF3, ARHGAP5, ARRDC4,
ARSJ, ASH1L, ASPH, ATP11C, ATP2B2, ATP2C1, ATP6V1A, ATP8B2, ATXN7L3B, B4GALT5, BACH1, BAG4, BDNF, BNIP1, BORCS7, BRAF, BRI3BP, BUB3, CACUL1, CASK, CCDC68, CCDC88A, CCND2, CD274, CD47,
CDC37L1, CDC73, CEACAM19, CEP43, CIAPIN1, CLEC16A, CMPK1, CNBP, CNOT11, COBLL1, CPSF7, CPVL, CREB1, CSTF1, CUL4B, CXCL5, DCBLD2, DCTN6, DCUN1D4, DDA1, DDAH1, DDX18, DDX21, DDX5, DESI2,
DIO2, DLC1, DNAJC12, DOCK4, DSE, DST, DSTN, DUSP4, EEA1, EIF2S3, EIF3J, EIF4B, EIF4G2, ELP4, EMB, ENSA, ERBIN, ERC1, FAM91A1, FBXO3, FERMT2, FIGN, FKBP1A, FKBP1C, FLI1,
FLNC, FNBP4, FXR1, GALNT16, GART, GFPT1, GHITM, GLCCI1, GLIS3, GNG12, GPATCH2L, GPM6A, GSE1, GSPT1, HDGF, HEATR3, HEATR6, HIPK1, HMBOX1, HOXA9, HTATIP2, HTD2, IL6ST, IMPACT, INSIG1,
INTS10, IQCJ-SCHIP1, IRAK1, IRGQ, ITPRIPL2, KCTD12, KDM2A, KHNYN, KLF7, KSR2, LAMP2, LCOR, LIMD1, LSM5, MAP3K2, MAP3K9, MARCHF6, MCC, ME1, MED9, MEF2A, MICU3, MIDEAS, MKRN1, MMS19,
MMUT, MRFAP1L1, MRS2, MSL1, MTMR4, MTX2, MXD1, MYSM1, NAP1L1, NBN, NCEH1, NETO2, NFYA, NHSL1, NIBAN1, NID1, NMD3, NOP9, NPHP3-ACAD11, NPNT, NRF1, NRN1, NRP2, NTRK3, NUCKS1,
NUFIP2, NXPE3, OPA1, OPHN1, OSBPL3, OTULIN, PABIR1, PALLD, PARP14, PCNP, PCNX1, PCTP, PDE1C, PDE4D, PDPR, PGAP4, PGM2L1, PHACTR4, PML, POLDIP3, POLR3F, POU2F1, PPARGC1B, PPP2R5C, PRKAA1,
PRTG, PSAT1, PSME3IP1, PURB, PVR, QDPR, QKI, RAB10, RAB2B, RAC1, RAN, RBBP4, RBMS2, RDX, REEP5, RERE, REV3L, RFX7, RNF144A, RNF152, RPH3A, RPL23A, RPL32, RPL37, RPP14,
RREB1, RRM1, SCD, SCHIP1, SEC22C, SECISBP2L, SEL1L, SESN3, SETD7, SGMS1, SH3PXD2A, SIKE1, SKAP2, SKIL, SLC1A2, SLC26A2, SLC35A2, SLC38A9, SLC4A7, SLF1, SLIT2, SNTB2, SNX1, SNX13, SOCS4,
SON, SORL1, SP1, SPCS2, SPOCK2, SPOPL, SPRED1, SPTY2D1, SRPX, SSR3, STEAP2, STOM, STT3B, STX2, SUCO, SUGP2, SUZ12, SYNPO2L, SYPL1, TBC1D13, TENM1, TERF2IP, TEX261, TGFBR1, TGFBR2,
TGOLN2, TM2D3, TMEM123, TMEM164, TMEM167B, TMEM170B, TMEM87A, TMPO, TNRC6A, TOB1, TOMM6, TP53BP1, TPRG1L, TRIM33, TSN, TTL, TWSG1, UBTF, URGCP, USP37, VCPIP1, VPS13C, VPS41, VPS50, VSNL1,
WASF1, WDR17, WDR47, WWC2, WWC3, YAP1, YOD1, YWHAQ, ZBTB11, ZBTB6, ZFX, ZMAT3, ZNF217, ZNF236, ZNF286A, ZNF354A, ZNF469, ZNF566, ZNF704, ZNF711, ZXDA, ZXDB, ZXDC

microRNA: hsa-miR-561-5p
